Organism: Homo sapiens
Source: DSigDB
Evidence: ChEMBL activity

Targets (1):
- KDM4A (lysine demethylase 4A): Potency 89125.1 nM

Compound: gliclazide
